SP2 HEPG2 HG19
Homo sapiens, ChEA3, ENCODE ChIP-seq library

Content: genes bound by the factor in one ENCODE ChIP-seq experiment

Putative targets (1390):
SCAF8, NIP7, FLAD1, BBX, BOLA3-DT, DPH7, ZKSCAN4, HSPD1, SP1, SLC25A3, TTBK2, FAM156B, COPS4, EIF2S1, PLCL1, CEP44, ANKRD54, SYS1, ATXN3, CEP20, GLI4, ILK, BCAS3, PRPF40A, CYB5R5,
TDP1, ZNF695, SAP30BP, OSBP, PHF14, MTMR14, PAN2, DEPDC5, SNRNP25, RPS6, EVI5L, CCDC85C, CLASP1, LZTFL1, PRR14L, LAPTM4A, ELAC2, STIP1, DRC2, XAB2, PDXP, ID2, H2AZ2, SCO1, RUVBL1,
PGP, SBDSP1, PABPN1, OGFOD1, TMEM45A, SEPHS2, SNAPC4, ZNF252P, ZNF271P, POLRMT, PCF11, RBP5, MAPK8IP3, POLR3A, TXNDC16, CEP85, FKBP8, RPS15, COPS3, FLII, DPY19L3, RRAGB, JPT1, CCNK, KCTD7,
LNX2, BABAM1, LMAN2L, TIMM10, DHX38, HARS2, MLLT1, MCM7, TPRKB, CHMP4A, RFX2, UBE2F, ZNF805, DHODH, BMAL1, ITFG2, TIMM17A, NOM1, DLGAP5, OSBPL2, TYW1, KIFC2, SMARCD1, GBA1LP, NMT1,
CHCHD7, BBS10, ATPAF2, ZNF787, RSF1, GCA, MAGI3, MZF1, TRAPPC6A, MAP3K3, RAB3A, ZC3H6, TBPL1, MRTFA, PCNT, SNHG20, BOLA2, AP3M2, CEP120, THAP9, ATP6V1D, TECR, LCA5, SEM1, VPS53,
MIR663A, TPCN1, C1QTNF6, ZNF775, ABCA11P, PRPF8, SFN, STARD3NL, DUSP7, ACOT8, SLX1B, FKBP1B, FKBP3, UGGT1, ZNF774, TRIP10, HNRNPA1, TRMT2A, ANP32E, RPS19, KMT5C, MPZL1, ZNF101, SCARNA16, TMX2-CTNND1,
FKBP14, ZNF77, CFAP36, SFXN5, ZRANB3, CANX, SARNP, FBXO5, TOX4, SSRP1, PPP2R3C, NF2, ZNF91, EDEM3, ZNF250, ZNF398, PIP4P1, KDM4B, MAML1, COQ7, HJURP, ZKSCAN8, ADRM1, THAP7-AS1, TRAPPC6B,
MEGF9, ZNF594, GLO1, GLCE, FMNL3, SLC26A2, SUFU, SNORD35B, AGPAT1, SBDS, FNBP4, AAMP, PLAG1, TARS2, CETN3, NLE1, STK40, DNAJB11, RUMY2, CLNS1A, SHARPIN, FER, TRIP11, XTBD1, MAPK9,
LMBR1L, UPRT, HNRNPL, DRC10, CDCA2, PPP1R7, PRPF18, RAB11B, EIF6, ARHGEF1, VEZT, TMEM120A, PLPBP, CEBPG, NDUFB7, SFPQ, HERPUD1, MARCHF3, PANK2, CROT, DUSP12, OTUD5, TESK2, GOLPH3L, LRCH4,
SAMD4B, CTPS1, ZDHHC13, MIR4721, RHPN1, CDC23, SSR3, JUP, ZNF23, ZNF572, COG8, ZNF443, NFE2L1, ANKRD39, FNTA, BUB3, MIR639, CACYBP, DGCR8, FLYWCH2, MEST, RBM42, ACTR6, IVD, CCDC146,
GRN, TMEM184C, SEC61G, HIF1AN, UBXN6, GPATCH4, APOA2, SLC9A8, POLR3C, POLQ, DDX50, RAD1, PGBD2, SORT1, KCNAB2, POLR2C, ZDHHC24, EIF1, SHKBP1, ZCCHC14, PER2, TMEM170A, SLC30A6, BRPF3, ZNF563,
CENPM, INTS4, NOP53, KLHL25, ZCCHC4, CTTNBP2NL, ARFGAP1, GTPBP1, MIR3648-1, YIF1A, TOMM22, UBE2Z, MED4, DUSP10, TPRA1, GGA1, UCHL5, POLR2J, CASP8AP2, CDK5R2, PPP6R3, ACTR1A, MAPK7, MRPS12, BYSL,
CDKN3, COPZ1, VPS35, ZNF445, SHOC2, MTR, MAP3K9, SLC25A42, WDR7, AP3D1, FICD, TRIM52, GPR137C, ZSCAN16, SNORA48, LMTK2, RRBP1, CEP192, CCDC102A, GUSBP4, ACTN3, ABHD2, FAM117B, PTK2B, ENO1-AS1,
ARID4B, ZNF417, ZNF430, CCDC121, RTTN, MGAT2, RPL13AP5, CDCA3, SAXO6, HIBCH, PRPSAP1, MKKS, SEL1L, DRC3, RPS19BP1, ADPRS, FBXO8, TRAPPC11, AK9, METTL8, PNPO, ST3GAL3, ZBTB7B, TXNDC9, STOML2,
TMEM9, SCAND3, ZSWIM1, SLC25A25, LRRC59, CAMTA1, TULP3, ZSWIM3, TBCCD1, ZC3H10, DCTPP1, GNA12, DPP3, ZDHHC12, PRADC1, POLR2J4, MIR4519, OST4, ZMYM2, ANP32A, ERAP1, TMEM91, EEIG1, RMI1, SETD3,
LMCD1, NUFIP2, THOC5, CREB3L2, NOL7, MDP1, ZNF394, PLAGL2, NFATC2IP, ZNF148, RECQL5, CCT7, CEP152, DDX24, NUDT21, WASHC3, TRAF2, TIGD4, PPM1B, SPC25, SDF2L1, LTN1, ZNF517, ATG9A, RASSF7,
LAS1L, OTUB2, TSTD2, THG1L, ABCB8, IER5L, DCAF7, LIN52, PCNA-AS1, HRAS, RBM48, DDX46, PNKD, ARL6IP1, TFEB, TDG, COPE, ZNF419, MAP3K11, MACO1, IDH3G, TPRN, SRSF6, TXNL4B, DCUN1D4,
WDR81, UBE2C, AMD1, RND1, AARS1, NUCB2, MECP2, ASF1B, PLEKHH2, FIG4, CREB3L3, FKBPL, LETM2, POLR3K, PLD3, KDM1A, PPP2R5A, ING1, ZKSCAN5, ZNF598, SPHK2, JRK, ARHGAP19, DCAF17, PSMD6,
ARL4A, EFCAB11, MED19, RPL37A, DNAJC27, FANCM, UACA, METAP2, ZNF496, MPND, IDI1, PIGM, SRP19, NUMB, RPUSD3, STAT3, EDF1, PPP1R3F, PRKACA, GET3, CYB5A, MEX3C, METTL18, RBM14, PRMT1,
EIF2AK3, HERC3, FAM120A, SNORA71E, AGFG1, WHAMM, MATCAP1, HDAC1, MSANTD4, TUBB4B, RCN2, RRN3, MRPS2, UBP1, BANF1, ZBTB20, ALKBH7, MIR22HG, GLRX5, EIF2B2, IFI27L1, NFIA, ISOC2, GATAD2B, RPL11,
NSMCE1, MUS81, YBX1, PMS2P2, TMEM216, R3HDM1, DAPK3, STK11IP, JAGN1, HS3ST3B1, AKAP8, ITPKC, TP53TG1, PSMA3-AS1, SLC25A28, PIN1, DNAL4, MRPL37, RALGPS1, ENSA, MTMR12, RINT1, SNORA70, GBF1, NPHP4,
ZNF621, NDUFS8, ZNF837, COQ8A, ZNF174, HSPA2, ZNF416, PAIP2B, CCDC137, HNRNPA0, ZNF211, XRN1, SAAL1, GPN1, XRCC4, NIPAL3, ZNF8, ZNF213, AIMP2, BHLHE40, ATF6B, HIPK1, DDB1, SFXN3, COX7A2,
RTN4, SEPTIN2, THOC1, RPS17, ZBTB5, TMEM94, INTS3, RBM39, ONECUT2, KHSRP, MED8, SIVA1, FAM185A, ZFP62, BRWD3, FRS3, ANKHD1-EIF4EBP3, ARL16, BFAR, SLX1B-SULT1A4, ETV5, DCTN4, TMTC4, ZSCAN21, CHCHD2,
FBXO24, NEK7, SNORD60, PRICKLE4, TLN1, ZNF724, SNORD59B, ABCA7, TBC1D12, XRCC3, WDR75, SPRYD3, MANF, MDM4, HBP1, ZNF251, BRIP1, TTC5, UBE2F-SCLY, SP2, FH, FRMD5, PRORP, BAK1, MORF4L2,
PCNP, MFAP1, MAF1, EIF3G, DCAF4, TYW1B, RNF181, KANSL2, GINS2, BCL2L1, SNRPD2, SH2B1, HNRNPK, ZNF776, HMGB2, RPL36A, B9D1, HMGCS1, FAM133B, RPL41, SCARNA2, RNF216, ARVCF, PHF20, ITSN1,
PNN, YTHDF2, OSBPL7, SLC15A4, UBE2J2, STAG3L3, KCTD2, MTMR4, SRRM3, AFG2B, PSMD11, MIEF2, CENPA, CBX8, STX5, GTF3C5, WDR6, PGD, NR2C1, IP6K1, AASDHPPT, PMF1-BGLAP, UTP11, E2F3, PCGF1,
BRIX1, CUEDC2, MYH9, SNHG10, EFNB2, PARL, THAP7, ZNF773, USP1, NECAP2, ZSCAN9, ATP5MC2, ERGIC3, HDAC4, NR2C2, CCDC159, SLX1A-SULT1A3, CDK5RAP3, CYTH2, SKA2, PMS2P4, SPRYD7, SNORA50C, APLP2, COX6B1,
RAB4B-EGLN2, SRGAP2B, ANKRD46, ALKBH5, FAM76B, SP3, ZFYVE21, BAZ1B, NUS1, LSM4, TCERG1, POLR1H, AAAS, HNRNPD, HEXIM1, GOT2, NDUFAB1, HOMEZ, CREB3L4, MICU1, ROGDI, GOT1, HARS1, RAB40C, DNAJC16,
DROSHA, PGBD1, DRG1, SEC14L1, ALKBH6, ZNF519, MTERF1, NXT1, RPS6KA5, TPD52L2, TNPO2, ERI3, KATNIP, PSMB1, DAZAP2, BTD, TOP2B, CRYZL1, HSPE1, SAP30L-AS1, SLC39A3, YPEL2, SRP14, AEN, PDCD11,
RBM27, CKAP2L, TBC1D10B, STXBP5, NUBP2, ABHD8, MPRIP, CEP131, IER2, AQR, TIMM44, KBTBD3, SNAI3-AS1, RUVBL2, CNNM2, PAF1, HTT-AS, NOC3L, PMS1, CCDC59, NAIF1, IFT46, ZNF501, WASF2, RPS3A,
PGAP2, CCT3, RAB40B, CETN4P, FBH1, FAM120AOS, INCENP, PRKAB2, ACAP2, SALL1, OPA3, DIAPH3, SSR4, TROAP, ACTL6A, ELAC1, MXD1, MCM3, ZNF552, NEK4, KLF5, FAM117A, NR3C2, MXD4, TTLL5,
HGS, SLC39A1, AGFG2, CYB5B, TRAM1, MED7, CEP57, CNOT12, OTX1, OIP5-AS1, ZNF70, CKS1B, MIR1307, TOMM40L, TBCE, PHB2, PEF1, YWHAQ, PASK, GGCT, KANK3, RAB5B, RANBP1, COX8A, DOLPP1,
PRR11, CDIPT, FAM76A, CSE1L, CCNL2, RPL26L1, VBP1, KDM4A, ANKHD1, RSBN1L, MARS1, EIF3J, RGS9BP, ZSCAN20, BAIAP2, POLR2J3, TDRKH, RAD54L, TUFM, BPGM, HIBADH, IL6ST, CAND1, ABCD4, PRC1,
CIT, FAM111B, HTT, INHBE, PRR13, P2RX6P, MEF2D, PMS2, ZNF619, JMJD6, UBALD1, EPB41, NCOA2, UBE2Q2P2, SPSB3, RPL36AL, DHX8, HIP1, PWWP2A, SCAI, MRPL12, ZNF324B, ATF7, TPX2, PPFIBP1,
SNORD59A, ZNF823, SUGT1, SYVN1, GPR108, CFAP43, ATP5MK, RPS14, RNFT2, CCDC61, VPS4B, MIR4442, ZDHHC9, MRPL34, PCNX3, ZNF3, CBLB, ZNF623, PFDN5, CFL1, GOSR1, MMAB, ENO1, CHD6, ATP6AP2,
AKAP13, SNRPA, ABL1, CBX5, RPL13A, MSMO1, COPA, ZRANB2, APPL1, AK2, RNF34, CLSTN3, ELMO2, ZNF17, ZNF687, H2AJ, PJA2, COPS9, GYS1, ZSCAN25, GUSBP1, TMEM160, ZSWIM4, ALDH6A1, RAB4B,
AKTIP, SLF2, TMEM53, AMER1, SIN3A, HOOK1, CREB3, CDK19, MED30, MRPL4, SMIM26, RPL18, TKFC, ZKSCAN1, BCS1L, LRRC56, HEMK1, HNRNPLL, ZNF574, SRP68, CHCHD3, RUMY4, RFWD3, ZNF425, ANKZF1,
PSMB3, DDX49, ZNF714, AP2A1, PSME3IP1, CHAF1A, MIR4638, PEX1, CNNM3, G3BP1, AKAP17A, CDK2AP2, TRIM45, NOL6, PCYOX1L, AP4M1, GRK6, RNF5P1, MTFR2, HYCC1, TARS1, SF3A3, SRP54, KAT7, GNAZ,
RPN2, FYN, PHTF2, CCT6A2P, RNF115, ZNF691, NUP98, NDUFAF4, ERCC3, SLC39A9, TMEM38A, ZNF143, SLC25A11, NLK, LINC00921, SNRNP40, ZNF57, PSMD1, RPL10, PCBP2, TFB2M, FAM161A, HSF2, ADGRF3, MVK,
SELENOI, KIF24, SZT2, INTS1, NCK1, NOMO1, HACL1, GLS, ERCC2, OGDH, TOM1L2, ORC2, DDX39A, FANCF, CCDC15, TMEM198B, DNAJC27-AS1, ZNF34, UQCRC2, RUMY1, CCNG1, ELOC, SLC9A1, TBP, ORC6,
GTPBP4, RAB8A, ERICH1, TRIM41, TINF2, SCYL3, WDR70, TSLIG3C, ZNF142, BOLA2B, ZNF554, ALG11, COQ8B, LINC00339, RPS20, UBFD1, CNOT1, ACO2, PACSIN2, CACNA1G, RABGGTA, ATP7B, PPM1K, AARS2, AKAP8L,
DHRS4, ZNF436, ZSCAN30, RALB, RPL7L1, RNF41, TECPR2, LCMT1, HEXIM2, SMAD2, SLC25A19, DCAF15, RAB5C, ZNF564, MARCHF2, PPIA, CASP9, RNF216P1, EXOC4, ORC5, WDR59, MYH14, HSPB6, FCHO1, HSPA5,
TAB1, NCSTN, FRYL, HDLBP, ZBED8L, RPLP0, DCAF11, ZNF707, HINT2, ORMDL2, CNOT3, TOM1, ZNF678, ATP6AP1, RPS11, MIIP, PIGO, CAT, NUDT16, GLCCI1, PSMA5, SPAG7, ATP5IF1, DNAJC7, CALR,
HNRNPC, DYNLRB1, SNORD104, TRAF6, FGD6, RCL1, BOLA3, STAG3L4, PDIA6, CNPY3, STT3A, SH3GL1, ARHGAP19-SLIT1, ZNF672, RSPRY1, JPT2, WFS1, MED29, ZMYM5, MYH10, RRP8, HNRNPR, USP5, TCP1, ZNF497,
ZNF555, RPL5, TAF1C, RO60, ACTR1B, SAP30L, SUN1, WDR76, ERH, XPO1, SLC33A2, TMEM60, FAM32A, DNAJC14, RNF13, RBX1, DNAJB5, ZNF138, STK11, RPS7, SCARNA13, ZNF516, WBP1, MDC1, SHC1,
WDR5B, GFM1, LMAN2, VAMP1, WDR89, F11R, MON1B, SDHB, ZNF620, CEP89, TMEM167A, B9D2, NBR1, SNORD54, PDZD7, PEX12, LRRC47, PPP2R1A, EIF5A, COPS8, PAK1IP1, MIR4258, CHD8, HINT3, ARL6IP6,
RBM22, AMMECR1L, ORMDL1, ATAD2B, PDK2, RHOT2, COPS7A, PLEKHA8, HSPE1-MOB4, SLC35A1, RPS27L, ZBTB3, PHF5A, MRPS33, GOLGB1, ZNF680, SUN2, UBALD2, PC, TMEM205, RNF167, DDA1, HNRNPUL1, RLN2, EIF1AD,
PIK3C3, VCP, COMMD5, ABHD17B, GATAD2A, POFUT1, CYLD, NKIRAS2, MSH2, VPS4A, ZNF493, RWDD4, ERCC1, PCYT1A, ZNF789, PSCA, MVD, PLIN3, PSMB7, PDE6D, ATF7IP2, MTRR, BICRA, CHPF2, PCLAF,
PSMC3IP, CIPC, MAEA, DNM2, SLX1A, KDM6A, CINP, UVRAG, TMX2, WIPI1, MEAK7, UNG, ZDHHC5, TRIM35, SARS2, EIF5, SYS1-DBNDD2, RPL18A, ZNF44, MLH1, LRRC45, NUDT2, ZFTRAF1, SWSAP1, ANKRD11,
P4HB, TRAF7, RFX1, EEF1AKMT2, RLN1, ARID4A, ARFIP1, EMG1, RMI2, GTF3C1, TMA7, ATP5PD, NCBP1, RBM14-RBM4, SNRPD1, PARS2, TSPAN15, ATP5F1B, YJU2, SNRPE, EXOSC6, ST7L, SND1, CEP68, STOML1,
TOMM40, RBM4, RBM25, RAB2B, RRN3P1, SDC2, EPM2AIP1, RPS9, PODNL1, TOP2A, ARRDC4, PDP2, SNORA71D, ANAPC5, SMOC1, TSPAN31, PMF1, RPL36, TNRC6B, EARS2, NAA60, METTL23, KPNB1, BBS12, MIR658,
EMC9, SPTLC2, EIF4A1, CCDC90B, MBD2, BLOC1S3, ZSCAN12, DBP, PPP2R5E, TCF3, PRMT5, CCDC51, ZFP41, USP16, WBP11, ARAF, ANKRD16, KAT6B, NEU1, MRPL28, SPC24, ACTR2, YLPM1, ZSCAN26, NGDN,
R3HCC1, CEP164, MTOR, NFKBIB, USF3, SNHG11, ACTN1, RPL36A-HNRNPH2, RBM15, NARF, DDOST, KMT5A, ARL13B, RBM45, CAB39, CNST, CDR2, ZCCHC17, SIRT2, UGP2, POLR1D, MRPS10, RNF4, TRAFD1, PTMA,
FHIT, ANKRD27, ZKSCAN3, CDK4, KIF1B, FOXK2, LENG1, ZSCAN32, PAXBP1, RSL1D1, ZNF709, CDC25A, MIR638, DET1, NEMP1, DCAKD, BTG1, EIF5B, HNRNPAB, HNRNPA1P10, DHCR7, STARD7, SRGAP1, MRPL18, ZNF597,
TFB1M, KCTD9, FASTKD3, BBIP1, HYKK, GRPEL1, METTL13, GGPS1, ARL17A, SETD5, ZNF202, CAPZA1, KATNB1, MEGF8, ASB6, ZNF16, MPHOSPH8, SCAND2P, ZNF629, MOSPD3, MED20, LIN37, ZNF7, ZNF696, CNOT8,
MPV17L2, PTBP1, ATP6V0A2, ATP5MC1, ZNF626, ZNF768, STX10, ZNF556, MIR4479, HLTF, PHPT1, SLC2A8, ZC3H7A, ACYP1, QPCTL
